Disorders of Porphyrin Metabolism
Homo sapiens, Enrichr library DisGeNET

Set type: genes associated with a disease
Resource: https://www.disgenet.org

Genes (17):
- CYP2B6 (cytochrome P450 family 2 subfamily B member 6)
- HAMP (hepcidin antimicrobial peptide)
- HMBS (hydroxymethylbilane synthase)
- CYP2D6 (cytochrome P450 family 2 subfamily D member 6 (gene/pseudogene))
- HFE (homeostatic iron regulator)
- PPARGC1A (PPARG coactivator 1 alpha)
- UROD (uroporphyrinogen decarboxylase)
- LMNA (lamin A/C)
- SLC15A2 (solute carrier family 15 member 2)
- GATA1 (GATA binding protein 1)
- ALAD (aminolevulinate dehydratase)
- ALAS1 (5'-aminolevulinate synthase 1)
- CALCA (calcitonin related polypeptide alpha)
- CYP3A4 (cytochrome P450 family 3 subfamily A member 4)
- PPOX (protoporphyrinogen oxidase)
- CPOX (coproporphyrinogen oxidase)
- FECH (ferrochelatase)
